Set: Mac-2A
Species: Homo sapiens
Database: Enrichr library DepMap CRISPR GeneDependency CellLines 2023
Set type: genes whose CRISPR knockout reduces the fitness of a cancer cell line
Resource: https://depmap.org/

Genes (204):
SCYL1, TGFBRAP1, H2BC26, PYM1, IFRD2, LARP4, API5, UMPS, FGFR1OP2, PARS2, STARD7, HNRNPA1L2, PRAMEF18, UCHL5, PEX1, AMY2A, FAF2, GGNBP2, UFM1, SMURF1, RSAD1, SOWAHC, MYRF, SNRNP48, FPGS,
PIK3CA, NDUFB5, GPR137C, LRP1, GDF1, RRP36, GIGYF2, XAGE3, CYFIP1, ZSCAN10, MPP2, OR10A4, CTAGE9, OR4N2, TAF6L, LTB4R, ZNF367, NUTM2A, FH, SLC4A7, COX5B, GRSF1, INS, AQP7, FAM168A,
RELA, SEPTIN14, SRCIN1, MRPS6, RHPN1, CNOT2, XRCC2, NSMCE2, LRRC37A3, BAP1, WDR83OS, CDK6, SERF2, CIRSR, TSC22D2, EHMT2, CAND1, MIX23, AKR1B15, XRCC1, FOXO3, FERMT2, FIS1, SINHCAF, LYSMD1,
GOT2, THOC6, DROSHA, MANF, CDC25A, MIP, SETD2, RGP1, MOG, MIOS, MAEA, POLR1G, BET1, TMEM11, OR2M7, POGZ, SSBP3, CWC25, GCN1, MARCKS, NIPA2, RASSF4, CD27, CKS2, FAAP24,
ABHD11, SCG5, ARID2, SSX5, IFITM2, KRTAP19-7, LLPH, GOLGA8R, EFR3A, NACA2, BMPR1A, EPN3, TEFM, NAMPT, KRTAP10-9, PRAMEF12, ZFC3H1, ALDOC, KCTD5, GSDMA, MZT2A, H2AC7, RAB6A, NDE1, RFFL,
KRTAP4-9, MDM2, GART, CAD, TBL1XR1, HNRNPUL2, OR4K1, MARCHF5, CRTC2, CCNB1IP1, ARMH1, CBLL1, MARK2, NFE2L3, NPM3, MED7, CRYGD, ADSS2, HNRNPR, MAP1LC3B, CAB39, WASHC2C, NPR1, ZBTB7A, STUB1,
KMT2B, MTIF2, AGAP9, ARHGAP11A, UNC50, NPC1L1, STEAP2, UBE2V1, SMIM3, LST1, PPP6C, TBC1D10C, EXOC2, GGT5, KNTC1, NDUFA13, COG6, TCERG1, ARHGAP27, GOLGA8N, YEATS2, TOX4, LCE2D, KLF16, TAF1D,
C1orf122, USP18, ATMIN, OR1E2, KCNK4, EIF3L, NISCH, CHTOP, VOPP1, RAB7A, RPRD2, ASCC3, CAMLG, PPP1R3E, COXFA4, GOLGA6D, COXFA4L2, HCRTR1, TKT, PRRC2A, TADA3, ISCA1, UBE2G2, PNISR, KCNJ9,
ENO1, LMNA, KRAS, OR4C46
